Organism: Homo sapiens
Source: ChIP-Atlas target genes
Method: ChIP-seq peaks within 1 kb of the transcription start site, averaged over public experiments; at most 1,000 genes are listed

Genes ranked by mean peak score (858):
GSTA4, KNL1, HMGN4, SACM1L, PRMT5, NCOA7, POLG, POLR3E, LUC7L2, FMC1-LUC7L2, FMC1, ILF2, DPP9, HSPA1B, TIA1, LTA4H, CFAP418, HSPA1L, HSPA1A, PPP6R3, NUP214, SHF, CCDC107, NDUFS7, RPS29,
METTL26, B4GAT1, H4C8, SRSF7, TMEM259, HSPA6, FBXO31, TOP3B, POLR2J3, MED15, BCAR3, WDR74, PPEF1, THAP7, ALOXE3, LZTR1, RAB11A, OAZ1, YJU2, SNAP29, PI4KA, LASP1, MYLIP, OR1F1, DNAJB1,
MAPK1, DCT, UBC, MKRN2, H4C15, H4C14, FBXW2, MRPL40, HIRA, HSPB1, MYNN, MARCHF6, ANG, RTL10, GNB1L, H3-3B, CLASP2, ZNF839, PRPF38B, SLC27A4, TMEM267, WASHC2C, ORC5, FAM168B, BCR,
ZDHHC7, TSEN15, H2BC11, H2AC11, LYPLAL1, MTF2, HEXA, IER5, PPIL2, LOC389831, TMEM242, MTHFD2L, HSP90AB1, RBM34, ZNF425, ZNF398, TOR1AIP2, ZDHHC4, CPED1, SNX13, BCL2L13, STIP1, LRIF1, ARL15, ZNF74,
MCUR1, RPLP0, SLX9, DGCR6L, MED17, FBXO30, FSCN1, WASL, FAM133B, PTCD1, CPSF4, H3C2, ZNF595, C22orf39, MRPS15, IMMP2L, PSMA1, SRSF2, NDUFB2, MFSD11, JPT1, TFAM, DYNLT2, ERMARD, AARS2,
RNF146, TMEM167B, SMARCC2, GLUL, AGK, VAMP4, EIF4G2, DDIT4, HIPK1, MLST8, HEXIM1, TRA2B, PDCD6IP, ACBD3, TRAPPC10, HNRNPAB, H4C12, H4C11, GTSF1, DPY19L4, DCAF10, EIF2B3, THUMPD3, SERPINH1, MMADHC,
MAT2A, TSG101, PALB2, DCTN5, DR1, CYCS, ZNF800, SRSF3, NUP133, BRWD1, RPLP1, NDUFV2, MED16, THOC1, WTAP, SOD2, UBE3C, RAF1, FCHSD2, THAP5, DNAJB9, VPS13D, MFAP3, FAM114A2, NXF1,
YARS1, S100PBP, KLHL20, TBC1D7-LOC100130357, TBC1D7, BRIX1, NCSTN, COPA, BCL7A, RSRP1, MRPL39, UBE2G2, NASP, TATDN3, NSL1, RPS8, GNE, TMEM71, PHF20L1, OTULIN, YKT6, PRMT2, FAF1, CTNNB1, RPL37,
GNPAT, FTL, FSAF1, KLHL12, ZNF622, POMP, GOSR2, FER, LGR6, EXOC2, ZNF397, ZC3HAV1, CALM1, MMAA, UGCG, GCFC2, DUS4L-BCAP29, DUS4L, COG5, SSB, RMDN1, DPH5, RPAP2, GLMN, CALM2,
UNC50, COA5, AMBRA1, FTH1, PLEKHG2, CHORDC1, H1-2, WDR1, DNAJC25-GNG10, DNAJC25, TAF3, UBE2V2, RNASE4, EZH2, TIGD6, MRPS33, HMGXB3, TTPAL, RBM33, TRIM28, ACTR3B, SET, RBSN, LANCL2, TOB1,
PAIP1, FAM227B, DTWD1, TRAF6, RAG1, NMNAT1, LZIC, HNRNPU, EXOSC9, RHBDD2, LRRC37A3, KDM8, CRBN, CCNL1, ZSCAN9, ZBTB4, POLR2A, HEXD, C19orf48P, HNRNPA2B1, CBX3, RPS20, PSME3, U2SURP, TANGO2,
EIF4H, P4HA1, NBPF1, HSPH1, PPIA, PIGC, AGPS, YTHDF2, EIF1, SMIM8, NTMT1, REPIN1, DCLRE1B, AP4B1, MPV17, HSP90AA1, SLC3A2, EIF4A2, WDR27, UFL1, SRSF6, FAM120B, C6orf120, ADPRS, GOLPH3,
SLC38A2, PPP2CB, RIF1, PEX3, MKLN1, CIZ1, CCT8, ADAT2, UFD1, SOD1, PSMD3, CTSC, CDC45, MTRNR2L8, HSPA4L, FOXJ3, TRMT2A, RANBP1, KANSL2, R3HCC1, MRPS18B, ABHD16A, TMOD3, ST3GAL3, SNRPB2,
UBA2, KRAS, DAPK3, TBPL1, STRIP2, SARAF, PPID, DNAJC19, TM9SF3, SESN2, CZIB, CACYBP, TACO1, SDF2L1, PRDX1, PPM1F, EXOSC3, VMA12, POLDIP2, FH, ZNF248, NUDT9, PRAME, HSPE1-MOB4, HSPE1,
HSPD1, FAM149B1, ECD, CLTC, AP5Z1, SNX9, PCBD1, NSUN5, DLD, TRAF4, SRRT, SH3BGR, SELENOW, RPL11, PACRGL, LCA5L, WDR33, OAT, NCKAP1, UBE2S, STMN1, PRMT3, MTCH1, MPZL1, WIZ,
CCDC88A, ARL5A, TSR3, SWI5, SPPL2A, SLC30A6, HSBP1, GOLGA2, GNPTG, ETNK1, VPS37B, TSPAN10, RPAP3, NPLOC4, DCUN1D1, TPK1, SMAP2, SLC15A4, NUDC, MKNK2, HMGN1, CASC3, TRAPPC3, TMBIM4, PSMA4,
JUND, ZC3H15, PNRC2, PHTF1, NDUFA5, MTHFD2, H2AZ1, VAPA, SSBP2, TRIM25, TBK1, SREK1, SDHAF3, PIK3CA, SNX18, SMIM30, SELENOH, PSMB2, HMGN2, GARS1, CHRNA7, LONP2, IBA57, CD164, ABCC11,
ZCCHC17, TOMM5, TDP2, STMP1, SNRNP40, RPS3, CDK1, ACOT13, WBP4, PPP4C, POLR2K, PMPCA, KIF5B, EPRS1, ENTR1, ELF1, UPF1, SDCBP, PPME1, C2CD3, ZNF143, RPL6, PTPN11, EGLN1, DYRK3,
CCNI, ARHGEF7, ADSS2, RPS28, RIPK2, NRIP1, NDUFA7, LATS1, EPM2A, CCDC7, BTF3, SRFBP1, MACO1, INSIG1, FAM222B, RIPK1, OAZ3, NUCKS1, MRPL9, MANBAL, HIBADH, EMC8, COX4I1, PPP5C, OPN3,
KLHL27, CHML, SNRK, RFC2, NOL10, HEATR5A, CCDC59, VPS26A, SUPT6H, SDF2, RPS10-NUDT3, RPS10, NSUN4, ZKSCAN3, NCOA3, EIF4A3, DPY19L3, DMTF1, DGCR8, FYRD1, SUMO3, SLC35B3, POMT1, NUP188, NUDCD3,
GORASP2, DOLK, CTR9, BSG, TCAIM, LMTK2, HIGD2B, GET4, DNAJA1, CIRBP, CEBPG, BBS4, APTX, GOLGA7, STYXL1, RC3H2, RAD50, NAF1, HIC2, BCL7B, ZCRB1, SLC25A3, SDHD, PPHLN1, MARCHF7,
HSPA4, CRKL, CERS6, CCDC137, BRAF, AHI1, TMEM209, TMEM117, TAS1R1, STT3B, NOL9, DPH7, BPHL, AHCTF1, VRK1, STK4, HPRT1, HIPK3, RPL27A, RNF166, PSMA5, LYSMD3, H2AX, FBXO4, DPY30,
DNTTIP2, CTU2, BAX, ALDH16A1, ZNF706, TMEM14C, STX16, RWDD1, PEX12, PDE3B, MTIF2, ICE2, HP1BP3, BBS10, ARHGEF11, TAOK2, SUCO, RC3H1, PPP3CB, PARG, NAGK, KIAA0513, VPS29, TMEM222, RAD9B,
PLEKHF2, NDUFAF1, IARS1, EIF3CL, EIF3C, NIPBL, CDC7, BAG6, ATP5F1E, TP53BP2, TKFC, TARS1, SLC30A9, RNF216, PCMT1, PCIF1, NRF1, HSD17B7, GNAI3, DDB1, COX18, SAR1A, RRP8, NPL, MRPS23,
ILK, HSPA8, GDF15, TSTD2, SLC20A1, NCBP1, INO80C, ALDH1A2, ZNF322, ZNF24, SMIM12, SGO1, PSMD7, PDCD2, NECAP2, DEPDC1B, TMEM181, SRSF9, NUDT4, MTRR, FASTKD3, DYNLL1, UBE2H, SYPL1, SREK1IP1,
SNRNP200, RNF220, NFYC, MRPS14, MAN2A2, ITPRID2, ITGAV, FBXO38, CWC27, SNAP47, RIOK1, MRPL48, MACROH2A1, JMJD4, GATAD1, GADD45A, CAGE1, ZCCHC7, PRKCQ, MRPL15, MAP3K4, IMP3, GTF3C5, GRM1, TSLIG3B,
RIMOC1, ATP6V1H, ATP6V0A2, VPS37A, RPL9, PTOV1, LIAS, DYNC2I1, CNOT7, CHEK1, ARL2BP, AFTPH, TOMM20, CDC50A, RINT1, PDCD5, MTMR10, BLTP1, CSRNP2, XPO7, TRA2A, NOTCH2NLA, KHDRBS1, PPP3CC, LOC100287896,
LIPT2, FBXW11, WASHC4, SIAH1, KMT2E, CDC42BPA, ZNF92, ZNF436, TPM3, TBCA, STARD7, SIKE1, MED10, ITGB1, POFUT4, BTBD1, ADPGK, TMEM183A, TAOK1, RALY, MITD1, MAP2K5, DCK, CNOT10, ANKRD36C,
ZNF623, TMEM68, TGS1, SECISBP2L, PIK3CB, CDC5L, ZCWPW2, USP48, TENT4A, PARK7, MTPN, LUZP6, LAMP1, FAN1, EIF1B, DTWD2, AZI2, CAPN7, ZNF697, TEX9, RFX7, PKD2L2, MTX2, ELOVL5, VWDE,
SEC61G, SLC71A1, MFSD1, KLHL7, HBS1L, H2AZ2, DNAJC10, CNOT8, STX6, PXT1, KCTD9, KCTD20, CDCA2, ZDHHC14, UBR4, SPCS3, POLR3D, LUC7L3, GTF2H2C, GTF2H2, GPAT4, XRN2, SMCHD1, RPS16, RBM28,
RAB3GAP2, PIGF, EDARADD, CRIPT, BIRC2, PLAGL1, FNTA, ANK1, KIF15, KIAA1143, HIGD1A, SCAND3, WDR36, PHIP, NEK7, HNRNPA0, GAGE2C, GAGE2B, GAGE2A, BAG2, ANKRD36B, RPL15, NKIRAS1, NDUFV3, CBLL1,
TTC13, RMDN2, PRMT9, PIH1D2, NME6, NKAPD1, LIN7C, USP15, TRIM58, SSU72, RBL1, EIF3A, EED, RNASEH2B, RGS2, DNAJC9, C1orf53, ATIC, SKIC3, PJA2, ARSK, ZNF181, SZT2, MED8, EIF2S2,
DUSP12, ZNF239, TRUB2, TERF2IP, KARS1, COQ4, ANO10, ABHD5, ZNF76, TIMELESS, TCTN1, RPF1, PPP2CA, NUFIP2, NAMPT, LIN9, CDC42, C5orf34, BCLAF1, ATF3, VTA1, SLC16A1, NMBR, CLK4, RAB23,
NFRKB, NCAM2, IGF2R, CCT2, CAPZA2, VIRMA, ARRDC4, PSMD14, GOLGA1, BRAP, ACAD10, XPR1, RABIF, GAN, REST, TEX30, TOR1AIP1, RPUSD4, SIRAL1, HSPB2, CCND1, HSPB3, HMOX1, SP7, IL10,
CXCL8, MMP1, RAB7A, CTSK, IL1B, RAB7B, CLDN2, CXCR4

Factor: MAPK14 (mitogen-activated protein kinase 14)
